Organism: Homo sapiens
Source: ChEA3 tissue library, urinary
Content: genes co-expressed with the factor in samples of this tissue

Co-expressed genes (300):
ZNF134, SINHCAF, ZNF649, UNC5D, MSANTD3-TMEFF1, INPP5F, KLHL7, VASH2, CTPS2, SALL2, LRRN1, IGSF1, GRID2, GABRA5, ZNF770, ZBTB39, ANOS1, NKAIN1, NAP1L3, SLC39A10, ZNF260, ZNF738, CNTNAP2, AP1S2, SELENOV,
GPM6B, CCNJ, ZNF730, NLN, CENPVL1, RP11-141O19.1, HNRNPA1, NLGN4X, TERF1, TRIM71, FAM169A, RP11-350D17.3, DPPA4, ARL5B, DGKK, ZNF286A, SEPHS1, MBTD1, RND2, HEPH, TRIM24, RCN2, C19orf84, TMEM167A, BNIP3P9,
N4BP2, ZNF354C, USP44, L1TD1, LIN28A, ZFP42, FZD3, ASTN1, FAM131B, RIT2, RP11-478C6.5, MEX3C, CNMD, RP11-382A20.3, FZD7, ZNF300, CRABP1, PHC1, GLT1D1, SMARCA1, PDYN, FGFBP3, HSDL1, ZFP82, AASS,
RP11-359E7.3, LHFPL1, PMEL, MAGEL2, JPH4, SOX2, CD200, MEGF10, RP11-640N20.6, ZNF614, FXYD7, TUNAR, UBTD2, KDM5B, HAPLN4, C1orf94, CHRNA9, TMEM132B, IGF2BP3, SMAD4, CRIPTO, MOB4, IL17RD, CECR2, GET1P1,
CYP2A13, CCKBR, VRTN, CFAP95, CRIPTOP7, GUCA1A, JADE3, NREP, DPY19L3, SLC7A3, MTA3, TMSB15A, RPL39L, DNMT3B, SSTR3, GYG2, PSIP1, PLP1, ZNF677, HCN4, HES3, SET, ZNF627, AGPAT5, RP11-486M3.3,
NR6A1, CTD-2561J22.3, C13orf42, ZNF253, ZBTB34, ZSCAN10, RBM12, CRISPLD1, FANCF, E2F5, CALN1, AKIRIN1, PCYT1B, BCAT1, RP5-1155K23.4, GABRB3, PLEKHA8, UCMA, OTX2, ZNF551, ZNF180, ZNF616, THAP12, FEZF1, PROKR1,
ZNF418, LRAT, OR52A1, DPP10, NANOGP8, KCNMB4, HMGCR, TMEM151B, IGDCC3, MEST, MSH6, GPBP1, ZMAT4, SMAD5, ATXN7L3B, TRAPPC13P1, POU5F1, RP11-277E18.2, HSP90AB1, NELL2, NUDT21, TMEM132D, SRSF12, ETV1, CCDC63,
ZNF518B, ECEL1P2, CTDSPL2, PKIB, ETV3L, SIRT1, PCDHB15, DPPA5, DAZL, AQR, OPCML, ZSCAN29, APELA, HLA-DPA3, SPAST, CNOT7, POLR3G, ARPP19, BEND3, KRTAP13-4, KLHL23, SRSF3, ZCCHC3, ZNF254, ZNF43,
RP11-320A16.1, SYNDIG1L, TUBB2B, CCNB1IP1, ZNF84, EFNB3, EIF4E1B, KBTBD7, SPATA31C2, OPTC, CACNG7, BMPR1A, RNMT, DNAJC18, CCNG1, RP11-420K14.3, MSH2, MOB3B, EXTL2, CHGA, PLAG1, DCP2, GARIN1B, ZNF334, RP11-547M24.1,
NFYB, GPR139, PTPRZ1, TDRP, GPC3, ZNF12, ARHGAP19, LRRK1, SEMA6A, AKAP14, LONRF1, C5orf47, EML4, CATSPER4, RCOR2, STK26, ZNF542P, GPR176, DNAAF2, PRTG, PLA2G3, LSM14A, PCDH18, CUZD1, ZMYM3,
PWWP2A, ZNF732, SLC2A3, ZNF304, BEND4, CDO1, GRPR, MTF2, ZNF195, KIRREL2, KIAA1143, ACVR2B, PPP4R2, MTMR9, STMN1, PCDHA11, COL26A1, SEPTIN3, POLR2M, EIF2AK4, PCDHB2, ZNF532, ROR1, CACNG5, RAB3C,
PJA1, PRDM14, PAK1, ADGRL2, ZNF229, SALL4, NUDT10, PNMA8A, SMARCAD1, CRYBA4, PYGO1, LRRC9, HNRNPLL, FEM1B, ROBO2, CTNNA2, ZNF423, TIA1, ZNF606, VAT1L, SYT6, ZNF663P, DEPDC1B, GABPB1, PANK3

Transcription factor: ZIK1 (zinc finger protein interacting with K protein 1)
